Set: TG(18:1(11Z)/18:1(11Z)/22:4(7Z,10Z,13Z,16Z))
Species: Homo sapiens
Database: Harmonizome dataset HMDB Metabolites of Enzymes
Link: http://www.hmdb.ca/metabolites/HMDB49273
Set type: metabolite
Association: protein-metabolite associations by manual literature curation
Measurement: association by literature curation

Genes (34):
- MTTP (microsomal triglyceride transfer protein)
- LIPA (lipase A, lysosomal acid type)
- PNPLA3 (patatin like domain 3, 1-acylglycerol-3-phosphate O-acyltransferase)
- CPT2 (carnitine palmitoyltransferase 2)
- LIPC (lipase C, hepatic type)
- PLB1 (phospholipase B1)
- MOGAT2 (monoacylglycerol O-acyltransferase 2)
- MOGAT1 (monoacylglycerol O-acyltransferase 1)
- CEL (carboxyl ester lipase)
- APOA5 (apolipoprotein A5)
- APOA1 (apolipoprotein A1)
- MOGAT3 (monoacylglycerol O-acyltransferase 3)
- PNLIPRP2 (pancreatic lipase related protein 2 (gene/pseudogene))
- MGLL (monoglyceride lipase)
- PNLIPRP1 (pancreatic lipase related protein 1)
- LIPE (lipase E, hormone sensitive type)
- PNLIP (pancreatic lipase)
- LPL (lipoprotein lipase)
- APOB (apolipoprotein B)
- APOE (apolipoprotein E)
- CETP (cholesteryl ester transfer protein)
- CD36 (CD36 molecule (CD36 blood group))
- PNPLA4 (patatin like domain 4, phospholipase and triacylglycerol lipase)
- APOC3 (apolipoprotein C3)
- LIPG (lipase G, endothelial type)
- SLC27A1 (solute carrier family 27 member 1)
- CPT1A (carnitine palmitoyltransferase 1A)
- LIPF (lipase F, gastric type)
- P4HB (prolyl 4-hydroxylase subunit beta)
- APOA4 (apolipoprotein A4)
- CES1 (carboxylesterase 1)
- DGAT1 (diacylglycerol O-acyltransferase 1)
- CPT1B (carnitine palmitoyltransferase 1B)
- DGAT2 (diacylglycerol O-acyltransferase 2)
